AMPA selective glutamate receptor signaling pathway (GO:0098990)
Mus musculus, miEAA, GO Annotations indirect mature

microRNAs (4):
mmu-miR-26a-5p, mmu-miR-362-5p, mmu-miR-758-3p, mmu-miR-7b-5p
